UDP-N-acetylgalactosamine transmembrane transporter activity
Macaca mulatta, Gene Ontology annotations

Enables the transfer of a N-acetylgalactosamine from one side of a membrane to the other. N-acetylgalactosamine is a substance composed of N-acetylgalactosamine, a common structural unit of oligosaccharides, in glycosidic linkage with uridine diphosphate.

Identifier: GO:0005463
Parent terms: is a pyrimidine nucleotide-sugar transmembrane transporter activity
Aspect: molecular function
Evidence codes: IBA biological aspect of ancestor

Genes annotated directly (2):
- SLC35D1 (solute carrier family 35 member D1): enables, IBA
- SLC35D2 (solute carrier family 35 member D2): enables, IBA
